PMC3829599 F1
Homo sapiens, Enrichr library PFOCR Pathways 2023

Study: PMC3829599
Set type: genes read from a pathway figure of a published paper
Resource: https://pfocr.wikipathways.org/

Genes (9):
ELF4, MTOR, TSC1, RHEB, RICTOR, IRS1, TSC2, GRB10, PDK1
